# VCP-NPL4-UFD1 AAA ATPase complex

Organism: Mus musculus
Source: Gene Ontology annotations
Aspect: cellular component
Evidence codes: EXP inferred from experiment; IBA biological aspect of ancestor; IDA direct assay; IEA electronic annotation; IPI physical interaction; ISO sequence orthology; ISS sequence or structural similarity; NAS non-traceable author statement

A multiprotein ATPase complex required for the efficient dislocation of ER-lumenal degradation substrates, and their subsequent proteolysis by the proteasome. In budding yeast, this complex includes Cdc48p, Npl4p and Ufd1p proteins. In mammals, this complex includes a hexamer of VCP/p97 (a cytosolic ATPase) and trimers of each of its cofactors UFD1L and NPL4 (NPLOC4) (e.g. a 6:3:3 stoichiometry).

Genes annotated directly (9):
- Vcp (valosin containing protein): part of, IDA PMID:10811609; IPI with UniProtKB:Q9ES53 PMID:12847084; IDA PMID:17000876; EXP PMID:22232657; 3 more
- Rnf125 (ring finger protein 125): part of, ISS; IBA; IEA; ISO
- Faf2 (Fas associated factor family member 2): part of, IEA; ISO
- Faf1 (Fas-associated factor 1): part of, IEA; ISO
- Afg2b (AFG2 AAA ATPase homolog B): part of, IBA
- Nploc4 (NPL4 homolog, ubiquitin recognition factor): part of, EXP PMID:22232657; ISS; IBA; ISO; 1 more
- Ubxn1 (UBX domain protein 1): part of, IEA; ISO
- Ufd1 (ubiquitin recognition factor in ER-associated degradation 1): part of, IDA PMID:10811609; NAS PMID:12847084; IDA PMID:17000876; EXP PMID:22232657; 3 more
- Ubxn7 (UBX domain protein 7): part of, ISO

Identifier: GO:0034098
Synonyms: p97-Ufd1-Npl4 complex
Parent terms: is a membrane protein complex; is a endoplasmic reticulum protein-containing complex; part of endoplasmic reticulum membrane
